GO Biological Process GeneRIF
Organism: Danio rerio
Source: FishEnrichr
Each entry lists genes linked to the term through PubMed papers that mention both.

gata2a, fgf3, pomca, sox4b, foxe3, ghrl (adenohypophysis development (GO:0021984))
rap1gapa, cdh1, 192346, cdh2, cdh5, amotl2a (adherens junction assembly (GO:0034333))
prkci, msna, cdh2, ctnna1, cdh5, sipa1l3, stx16 (adherens junction maintenance (GO:0034334))
fn1a, cdh2, cdh5, prnpa, sipa1l3 (adherens junction organization (GO:0034332))
fdx1, fdx1b, cyp11a1.2, brca2, cyp21a2, hsd3b, cyp11a1.1, nr5a1a (adrenal gland development (GO:0030325))
akt1, gadd45aa, edem1, ddit3, cers2b (alcohol metabolic process (GO:0006066))
diras1a, atat1, prdx1, diras1b, hdac6, bbip1 (alpha-tubulin acetylation (GO:0071929))
nr4a2a, irx7, neurod1, tp53, ptf1a, cdk5r1b, chd5, vsx2 (amacrine cell differentiation (GO:0035881))
slc26a5, cd36, ighz, tapt1b, slc2a10, 192346 (amino acid transmembrane transport (GO:0003333))
ctbp2l, slc17a8, slc9a3.2, slc17a7a, 192346 (ammonium transport (GO:0015696))
il4, appb, notch1a, stat6, psenen, dlg4b, ncstn, psen1 (amyloid-beta formation (GO:0034205))
il4, appb, notch1a, stat6, psenen, dlg4b, ncstn, psen1 (amyloid-beta metabolic process (GO:0050435))
cyp19a1a, amh, igf3, gsdf, cyp19a1b, ar (androgen biosynthetic process (GO:0006702))
cyp19a1a, amh, igf3, gsdf, cyp19a1b, ar (androgen metabolic process (GO:0008209))
isl2a, nkx2-5, osr1, hey2, ncoa2, tal1, etsrp (angioblast cell differentiation (GO:0035779))
192346, vangl2, tcf7l1a, vsx1, smad2, bptf, tgfb2, cdx4 (anterior neural plate formation (GO:0090017))
LOC101885606, spi1b, rspo1, irf8, cdh5, wnt9a, wnt16, vegfaa (aorta development (GO:0035904))
ndr2, aplnrb, apln, ndr1, apela, aplnra (apelin receptor signaling pathway (GO:0060183))
tnfrsf1b, tatdn1, casp3a, tp53, casp2, tnfrsf1a, casp8 (apoptotic DNA fragmentation (GO:0006309))
gata5, m6pr, slc7a3a, gbf1, slc7a7, ndufaf7 (arginine transport (GO:0015809))
reck, acvrl1, isl2a, rspo1, etsrp, aggf1, wnt16, vegfaa (arterial endothelial cell differentiation (GO:0060842))
gspt1l, ren, cdh5, tmem230a, etsrp, dll4, vegfaa (artery development (GO:0060840))
slc16a3b, slc16a1b, tnfa, c1qtnf4, slc16a8, traf2a, slc16a7, manf (astrocyte development (GO:0014002))
chrd, anos1a, anos1b, tal1, olig4, fgf1a (astrocyte differentiation (GO:0048708))
efnb1, 192346, notch1a, sb:eu779, anln (asymmetric cell division (GO:0008356))
nr2f1a, fgf8a, nkx2.7, rock2a, grem2b, popdc2, nkx2-5 (atrial cardiac muscle cell differentiation (GO:0055011))
nppb, 192346, nr2f1a, nppa, rhoua, dchs1b, crip2, id4 (atrioventricular canal development (GO:0036302))
dre-mir-21-1, 192346, nr2f1a, pdcd4b, dchs1b, crip2, fbn3, id4 (atrioventricular valve development (GO:0003171))
dre-mir-183, itga8, sox3, emx2, pcdh15a, sox2, slc44a4, lrp5 (auditory receptor cell development (GO:0060117))
ptk7b, zmiz2, tbx16, fgf3, msgn1, pappa2, myf5 (axial mesoderm development (GO:0048318))
zmiz2, isl2a, cyp26a1, fgf3, bmp2b, pappa2, myf5, cdx4 (axial mesoderm formation (GO:0048320))
nfe2l2a, ntf3, actr10, rab7a, kif5aa, rtn4b (axonal transport (GO:0098930))
kif1b, ntf3, actr10, mfn2, ppargc1a, kif5aa (axonal transport of mitochondrion (GO:0019896))
smn1, ldb1b, tp53, ppp1r12a, rgs4, cdk5 (axonogenesis (GO:0007409))
jag1a, 192346, dag1, notch1a, mib1, myo1ea, fkrp (basement membrane organization (GO:0071711))
slc4a3, slco1d1, slc26a6l1, slc4a1b, slc26a4, slc26a3.1, slc4a2a, slc4a4a (bicarbonate transport (GO:0015701))
panx3, pth4, shha, cfdp1, ihha (biomineral tissue development (GO:0031214))
dre-mir-9-1, mir27b, mir126a, gdf6a, atp2b4, vegfaa (blood vessel morphogenesis (GO:0048514))
nppb, ahr2, nppa, sp7, gdf6a (bone morphogenesis (GO:0060349))
nppb, nppa, rfng, sgca, hey1, notch3, rac3b (brain morphogenesis (GO:0048854))
